Organism: Homo sapiens
Source: miEAA, GO Annotations indirect mature

microRNAs (146):
hsa-miR-766-5p, hsa-miR-1321, hsa-miR-3672, hsa-miR-675-3p, hsa-miR-218-5p, hsa-miR-29c-3p, hsa-miR-509-5p, hsa-miR-1252-3p, hsa-miR-377-5p, hsa-miR-20a-5p, hsa-miR-3155b, hsa-miR-125a-3p, hsa-miR-335-5p, hsa-let-7c-5p, hsa-miR-409-3p, hsa-miR-4768-5p, hsa-miR-6892-3p, hsa-miR-190a-3p, hsa-let-7d-5p, hsa-let-7f-5p, hsa-miR-3155a, hsa-miR-188-5p, hsa-miR-4655-5p, hsa-miR-769-5p, hsa-miR-17-5p,
hsa-miR-182-5p, hsa-let-7b-5p, hsa-miR-27b-3p, hsa-miR-1205, hsa-miR-6864-3p, hsa-miR-26b-5p, hsa-miR-4739, hsa-miR-4441, hsa-miR-4637, hsa-miR-5003-5p, hsa-miR-6511a-5p, hsa-miR-455-3p, hsa-miR-4687-5p, hsa-miR-211-3p, hsa-miR-6887-3p, hsa-miR-4302, hsa-miR-6086, hsa-miR-30a-5p, hsa-miR-1910-3p, hsa-let-7e-5p, hsa-miR-320c, hsa-miR-4287, hsa-miR-3191-5p, hsa-miR-3612, hsa-miR-379-3p,
hsa-miR-3665, hsa-miR-19a-3p, hsa-miR-6833-3p, hsa-miR-6733-3p, hsa-miR-2467-3p, hsa-miR-491-5p, hsa-miR-1827, hsa-miR-657, hsa-miR-4685-3p, hsa-miR-4450, hsa-miR-4418, hsa-miR-8084, hsa-miR-6765-5p, hsa-miR-509-3-5p, hsa-miR-144-3p, hsa-let-7a-5p, hsa-miR-648, hsa-miR-6801-5p, hsa-miR-1279, hsa-miR-411-3p, hsa-miR-484, hsa-miR-4755-3p, hsa-miR-6777-5p, hsa-miR-3170, hsa-miR-200b-3p,
hsa-miR-6766-5p, hsa-miR-5008-5p, hsa-miR-30a-3p, hsa-miR-4495, hsa-miR-202-3p, hsa-miR-92a-3p, hsa-miR-193b-5p, hsa-miR-5680, hsa-miR-7-1-3p, hsa-miR-6756-5p, hsa-miR-4756-5p, hsa-miR-6780b-3p, hsa-miR-211-5p, hsa-miR-4786-5p, hsa-miR-410-3p, hsa-miR-6857-5p, hsa-miR-198, hsa-miR-132-3p, hsa-miR-1-3p, hsa-miR-1304-5p, hsa-miR-140-3p, hsa-miR-4673, hsa-miR-4458, hsa-miR-615-3p, hsa-miR-4270,
hsa-miR-224-5p, hsa-miR-6866-3p, hsa-miR-200c-3p, hsa-miR-6809-3p, hsa-miR-487b-3p, hsa-miR-4645-5p, hsa-miR-3149, hsa-miR-3163, hsa-miR-197-3p, hsa-miR-6516-5p, hsa-miR-3121-3p, hsa-miR-4276, hsa-miR-29a-3p, hsa-miR-155-5p, hsa-miR-4528, hsa-miR-3529-3p, hsa-miR-19b-3p, hsa-miR-6832-5p, hsa-miR-29b-3p, hsa-miR-6855-5p, hsa-miR-567, hsa-miR-4537, hsa-miR-6499-3p, hsa-miR-6832-3p, hsa-miR-5587-5p,
hsa-miR-650, hsa-let-7g-5p, hsa-miR-7-2-3p, hsa-miR-98-5p, hsa-miR-548c-3p, hsa-let-7i-5p, hsa-miR-3609, hsa-miR-380-3p, hsa-miR-297, hsa-miR-204-5p, hsa-miR-6754-5p, hsa-miR-4780, hsa-miR-6825-5p, hsa-miR-6890-5p, hsa-miR-4500, hsa-miR-623, hsa-miR-6889-5p, hsa-miR-92a-2-5p, hsa-miR-3065-5p, hsa-miR-6089, hsa-miR-4257

microRNA set: fibrinogen complex (GO:0005577)
